Organism: Homo sapiens
Source: ChEA3 tissue library, liver
Content: genes co-expressed with the factor in samples of this tissue

Co-expressed genes (300):
DUSP11 CWC27 NHEJ1 CDK4P1 CTD-2013N17.1 VRK2 MCTS2 YTHDF2 PIGF LRR1 JKAMP CPSF3 DUSP12 COMMD2 RPL3P8 ATP6V1D PPP2R3C ZNF880 ZFP2 TSGA10 PPIL4 ZNF624 SLC71A1 ACP1 KATNA1
ZFP82 COPS4 RP11-3B12.4 ZNF226 METTL25 UTP23 ACTR8 AK6 RP11-144C15.2 MTF2 SNRNP40 POC5 ZNF227 ZNF234 ANKRA2 SUPT3H RP11-313J2.1 ING2 STAG3L4 ZMYM5 GNPDA2 THAP1 MAD2L1BP RPA2 DPCD
DDX20 CDKN2AIP ZNF354A UBE2G1 TAF9 BLZF1 PWWP2A KIAA1586 DCUN1D5 RARS2 EXOSC8 ZNF253 ZNF461 BTG3 MFF TMX1 TMA16 FAM161A COMMD10 POLE3 ZNF225 GLMN SUCLA2 SELENOT MAPK1IP1L
RPS3AP47 RPS3AP29 RP11-386I14.3 ACTBP7 ARL6IP6 TEX10 STARD3NL ARL5A PRPF40A RNF8 EIF1B PACC1 TVP23B SNRNP27 HSF2 NAE1 KYAT3 MZT1 PCMT1 COMMD8 RP11-83M16.4 SFT2D1 RPS2P28 ZNF404 TRNT1
RP11-8H2.1 UBA3 SRFBP1 RP11-365F18.3 SNW1 CDK7 HSDL1 NIPSNAP2 GRSF1 AC136289.1 ETAA1 CNOT8 SMPD4P2 ZNF85 CCDC82 CRYZL1 ZSCAN26 C2orf69 GAPDHP55 HAT1 TMEM9B RP11-422P24.9 CTD-2146O16.1 NPM1P18 MED20
ZNF235 SUMO3 ACTR10 CHMP5 APTX MOB4 RP11-147I11.1 HAUS1 ZNF639 TDP1 UXS1 SDAD1P1 HIKESHI EED POLR3F TRMO ISY1 LRRFIP1P1 CLHC1 INIP PHAX UBE2E3 VTA1 CENPQ ZNF555
CWC22 LRRIQ3 ANKRD49 HMGN1P18 AP3S1 PSMA1 ATP6V1G1P7 GGPS1 C14orf119 TMEM126B MRPL3 DUSP28 VMA22 CTD-2555K7.1 RPS4XP8 BTF3L4 RP11-166O4.4 DRG1 SF3B6 GMCL1 LAMTOR3 RP11-613F22.7 RP4-756H11.5 TIGD7 RP11-614F17.1
C4orf46 RP11-345J4.5 ATP5MC1P6 LLNLF-191C12.1 IFT52 C1orf52 ALKBH1 ANKRD31 C18orf54 RAD51B H4C7 RP11-389O22.5 HMGN4 GOLGA7 CCDC15 RP11-242D8.3 ODAM HYLS1 TMEM11 RP11-66N5.2 RP11-402D21.3 NIP7 RP11-492M23.2 ATP5PB FUT9
RP1-102E24.9 LDAF1 APLF GS1-124K5.12 AC073072.1 RAD1 ZNF230 THUMPD2 BIN2P1 PTMAP3 MYNN RNF6 RP11-216N21.1 RP11-659G9.1 RP11-769N22.2 ABITRAM ZUP1 RP11-748H22.1 DUSP18 AC019109.1 BRIX1 RNF24 SNX6 MKS1 CAPZA1
PSMD12P1 GYG1 TP53RK RP4-800G7.1 B9D2 ZFAND6P1 RP11-365F18.1 BCAS2 OR7E89P IRAK1BP1 PRRX2 RBMX2P3 ZNF45 RP11-432M8.17 UBE3D CTB-31C7.3 ARL6IP5 ANKMY2 TSN ZNG1B UBE2J1 RP11-446H18.1 BARD1 TAMM41 RP1-172I22.1
KBTBD6 TRAV1-1 TTC27 NUDT15 IFNW1 RNF138 ACTR6 CNEP1R1 C9orf85 GPR151 BTBD10 ARG2 CTD-3035D6.1 TBC1D23 RP1-34B20.19 RP3-450M14.1 FAM217A CFAP52 ZNF584 METTL22 RTRAF TMEM216 EXOSC7 FTH1P23 STK26
AC013470.6 C1GALT1 ZNF879 SSB RP11-406H23.5 ASB14 AF121897.4 EIF4E MTND5P28 TXNDC9 PSPH ZNF846 THAP2 GOLT1B ANAPC10 GTF2H3 MSANTD3-TMEFF1 RP11-266L9.1 MCU RAE1 ZSCAN16 ZNF454 NNAT RPL21P28 MYZAP

Transcription factor: ZNF565 (zinc finger protein 565)
